Organism: Homo sapiens
Source: Harmonizome dataset DisGeNET Gene-Disease Associations
Set type: disease
Association: gene-disease associations curated from genetic association studies
Measurement: genetic association by data aggregation from genome-wide association and other genetic association studies

Genes (17):
AFG3L2 ATN1 CERS1 CHD2 CLN6 EPM2A GOSR2 KCNC1 LMNB2 NEU1 NHLRC1 PRDM8 PRNP SACS SERPINI1 TBC1D24 TSC1

Set: May-White Syndrome
Link: https://www.disgenet.org/browser/0/1/0/C0751782
